Organism: Homo sapiens
Source: Probes & Drugs

Targets (13):
- HSD17B10 (hydroxysteroid 17-beta dehydrogenase 10): biochemical pActivity 6.7
- CHRM1 (cholinergic receptor muscarinic 1): biochemical pActivity 4.88
- CYP2D6 (cytochrome P450 family 2 subfamily D member 6 (gene/pseudogene)): biochemical pActivity 4.4
- FFP: biochemical pActivity 4.25
- LEF: biochemical pActivity 4.5
- THPO (thrombopoietin): biochemical pActivity 4.9
- TSHR (thyroid stimulating hormone receptor): biochemical pActivity 5.2
- NFKB1 (nuclear factor kappa B subunit 1): biochemical pActivity 6.65
- CYP1A2 (cytochrome P450 family 1 subfamily A member 2): biochemical pActivity 4.7
- CYP3A4 (cytochrome P450 family 3 subfamily A member 4): biochemical pActivity 4.4
- KDM4E (lysine demethylase 4E): biochemical pActivity 4.8
- MAPK1 (mitogen-activated protein kinase 1): biochemical pActivity 4.5
- HIF1A (hypoxia inducible factor 1 subunit alpha): biochemical pActivity 5.75

Compound: LEVDOBUTAMINE
